# membrane part (part 1 of 2)

Organism: Homo sapiens
Source: Harmonizome dataset COMPARTMENTS Text-mining Protein Localization Evidence Scores
Set type: cellular component
Association: protein-cellular component associations from automated text-mining of biomedical literature
Measurement: association by text-mining

Any constituent part of a membrane, a double layer of lipid molecules that encloses all cells, and, in eukaryotes, many organelles; may be a single or double lipid bilayer; also includes associated proteins. (Gene Ontology, GO_0044425)

Genes (6974):
CD4 CAV1 DNAH8 NOTCH1 CFTR HLA-B DECR1 SRC RHO CD86 NDUFA1 CDH1 FN1 INS CD40 AKT1 PSEN1 CAV3 CD59 CD80 EGFR LCK ERBB2 ALPP CD44
ALPG ALPL ADCY2 DAG1 DMD TNF CASP3 ARPP21 CASP8 PTPN11 NCSTN ABCB1 MGAM CD55 BACE1 SOD2 CD79A TPM3 ERVW-1 BMPR2 ICAM1 BFSP2 TRAC TGFB1 INSR
CTNNB1 APP KCNJ11 SUCLG2 PIGA PTPRD ABCC8 SEBOX BAX APH1A PTPN12 ANPEP FLOT1 TF ALB ADAM17 TFRC IL2 PSENEN BCR CAV2 CIITA CAT CALM1 CALM3
CALM2 LYN FYN NSF SYK HLA-A ATP4A LCT ITGA4 ATP12A PRNP TLR4 GRB2 SPX NOS3 ITGAM RAC1 CS ITGA2 CD79B RAC3 CD19 FASLG KCNQ1 PRF1
ST14 BMP4 FADD C5AR1 CD5 PTPN3 CHRNA4 NOX1 CD9 FURIN TNFSF10 BMPR1A AQP2 MICA CD247 CD81 NOX4 BMP2 CDH2 RBM10 ADAM10 CLEC2B TSHR CACNA1S SI
PPIF LAT OCLN RYR1 TSPAN16 EPS15 TJP1 TYROBP PTH SELL CD69 TNFRSF1A CDSN UQCRFS1 BCL2L1 LHFPL5 THY1 EMP2 ADRB2 TNFSF13B GNAQ LAP3 VCAM1 AQP4 KCNE1
CD40LG CRYZ MUC1 NT5E CLEC3A STX1A LDLR FLOT2 CLEC10A CDC42 CD46 TSPAN1 DPP4 CSF2 ERN1 SGCA JUP SDC1 ERBB4 B2M NOTCH4 TP53 CASP9 CAVIN1 SEC61A1
JUN KNG1 LRP2 KLRA1P HLA-DRB1 VIM EZR SGCD IGF1 SNAP91 MET IL2RA TSPO GUCY2C KLRK1 NUP153 GJA1 BST2 NDUFA5 GSTA4 HM13 ATP11A PSEN2 GSTA1 GSTA3
GSTA2 AQP1 RET CD38 CD276 NOG HRAS CR1 SMO ERBB3 CANX CTNND1 ANK1 HSPA4 CA12 FTH1 SDC4 TLR2 FTL IL1B ANXA5 JAG1 ARF1 CD82 ADSS2
HPRT1 CCR5 NPR1 CD47 CD63 VEGFA HLA-C PTCH1 SIRPA SCARB1 CYBA CBL MUC4 ITGA5 DNM2 CD3G CTLA4 VCL FGFR3 SMAD4 BSG IL6 VPS35 CD151 VPS4A
TSG101 CD34 HAMP SGCG IL4 FES MADCAM1 BMP7 CA9 TMPRSS6 NOTCH3 PLN VAV1 NUP98 SLC2A1 TMPRSS4 ACO2 LCP2 NGF CD48 CA2 CD58 NHERF1 BMPR1B CD83
JAK2 EIF3A PLA2G1B DLL1 FGF1 GHR STAT3 KCNJ2 ARRB1 LHCGR DYSF ACE NCAM1 RAC2 LAMP1 PLEK PLCG1 CDH5 FSHR PTS KCNJ8 MME EPOR ITGA6 AVP
NGFR ITGAL AP1M2 TMPRSS2 TXN NUP214 FGFR1 FGFR2 AP2M1 CXCL12 CSK TARP NPPA HSPA8 IMPDH1 GPX1 NOTCH2 COL17A1 ABCC1 ITGB3 NDUFS7 RANBP2 KL STX4 CD3D
HPN CD53 TGFBR1 CD36 UTRN NDUFS4 SNAP23 MYD88 EEA1 YME1L1 CA14 NOTCH2NLA ZHX2 TREH RGS4 AIFM1 SELP GNA11 CASQ2 NOX5 FOXP3 AMPH KCNMA1 SCTR GPX4
RAG2 GPX5 F3 MSN FGF23 CSN1S1 PDPN QDPR TAPBP PAG1 GYPA HLA-DMA MMP2 CD22 IRS1 IGF1R PARP1 CASQ1 NPC1 CALR CD1D ARF6 SDC2 SLC2A2 LYZ
ARRB2 DLK1 KLRC1 SDHB MMP9 CHMP4A STOM APOE VAMP2 HLA-E SDHC HBEGF CCR7 ATP5PO BACE2 SCARB2 GNA15 DNAJC6 SLC6A4 CDKN2A ITGB2 PLAU GNRHR TGFBR2 TIMM23
SLC4A1 SLC34A1 SPINT1 TNFRSF1B FGF2 CA4 IL3 FCGR1A FCGR2B M6PR SGCB FXYD1 HGF PTEN SCN4A PKD1 PIGR SPP1 TPR ATF6 CA5A RDX ANO1 NRP1 CLCN3
ACHE STXBP1 SMPD1 MDH1 GAPDH SELE KCNJ12 CLCA1 ITGAE TNFRSF13C HTR3A SDHD EIF2AK3 ITGA2B NDUFS8 GCG CA5B CEACAM1 KCNA2 TOMM40 CA6 CD37 OGDH SCN3A ABCG2
TMC1 STAT1 CYP26A1 LAMA2 ESR1 MBTPS1 BTK CLDN7 SAMHD1 SCN8A TYRO3 SLC3A1 SDHA MDH2 AQP3 KRAS SYT1 ANXA2 CLDN1 VWF NRG1 KLRC3 NUP107 GPLD1 CYBB
STX3 IL7 LAT2 SLC11A2 OPRM1 BLNK DHODH ITGB4 GYPE ADAM9 GOLPH3 CSF1R BMP6 MMP14 CXCL9 IFNA1 FLT3 CHMP4B NUP62 ADAM12 CA8 CXCL16 HBG2 ACP3 RGS2
MTOR DAB2 FLT1 AVPR2 PRKN CA7 MBP TRDN ITGB1 GNB3 KLRD1 TLR9 ABCA1 KDR IGF2R BCL2 GGT1 GP2 NUTF2 VAPA LAMB2 EPB41 KCNE2 AP2B1 VPS29
SHH ADA CCND1 FST RBPJ HGFAC RAMP1 RGPD3 NECTIN1 HAS1 DUOX1 MC4R CLCA2 CNR1 KCNE3 CD72 FCER1G AQP5 AKAP13 GYPC PXN IL6R CA13 ADCY10 MAPK3
CALCRL CCR2 SORL1 GET3 IFITM1 CATSPER1 RAE1 ABCC3 TMEFF2 RFX5 EFNB1 STIM1 KIT CFP IDH2 RAG1 SMAD2 PNP WNK1 CD27 P2RX2 SLC46A1 RAN NDUFV1 TMPRSS3
FOS SLC8A1 CXCL8 EPN1 TAC1 CORIN PTPRA DHX9 TAP1 CCL2 CALCA CA3 GLB1 LPO FOLH1 FGFR4 DERL1 HK1 SMAD5 IGHV3-30 SSPN CD209 TMPRSS15 MAPK14 NDUFS3
ANO6 DNM1 ITGB7 LY75 CYB5A MRC1 NDUFV2 EDN1 GSR PHB1 UCP2 CD2 DUOX2 EFNB2 LEP IMMT MOG EDNRA KITLG NAPA ATP7A CLINT1 NDUFS1 CLTC ITGB6
JAK1 ATIC CDCP1 ADGRE5 SORT1 LAG3 CUBN HSP90AA1 GRIA1 MEP1A LRP6 POMC CLCA4 PTPRC PDZK1 P2RX4 NOX3 ACKR1 SNX1 ORAI1 ACVR1 SEC13 RFXAP SCN5A IL10
SURF1 PRLR ANO2 SLC9A3 SLC10A2 CTSA CA1 RAP2B BNIP3 PICALM KCNC1 TFAM SAR1A SLC26A6 SELPLG MAG XPO1 CX3CR1 CXCR4 MGAT4C GRK2 LARS1 ADK MAPK8 HSPD1
TGOLN2 FCGR2A MYO1G PTPN1 GLE1 SLC26A3 KCNJ3 PPARG GZMB MGAT5 BEST1 LGALS3 REN ARF3 F2 ACVR2A ST8SIA2 RAB1B SLC26A4 CRIM1 ITGB8 ASIC1 C1R ITGAV CCK
SLC26A2 PROM1 ITGA3 PTGS2 CHRD LY96 UCP1 CXCR6 APBB1 CHMP6 TSPAN8 CTSD GNRH1 YKT6 KCNH2 EPCAM SCO2 IFNAR2 ACTG1 STT3A SYP KCNN4 CD7 GNG8 HFE
CD52 ABCB4 IFITM3 PTPRZ1 SAMM50 SYVN1 SEMA4D DLL4 IL7R MEP1B KLRB1 GDNF TNC TRPV1 KCNJ1 LMAN1 HIF1A APLP2 CREB1 HMGCR NNT PKD2 IMPDH2 VAMP3 HLA-G
HIP1 P2RX1 CAMLG GJB1 CLDN4 XBP1 L1CAM LBR RGS3 STX2 G6PC1 NHERF2 TRAF6 CASP10 PMP22 BDNF NPC1L1 CARD17P ANXA7 TLR3 DIABLO RAB8A SST C3 MPL
COQ2 NUP133 BIN1 VDAC1 APRT FXYD3 RAMP2 P2RY2 ID1 SLC6A7 AGER ICAM3 BCHE VPS28 PDGFB SDC3 TRADD RFX1 ACTB DSCAM SLC3A2 SLC20A2 MUSK VAMP8 CNTNAP1
JPH2 NDUFS2 P2RX7 PDGFRB FZD1 CD33 PROCR JAK3 NDUFA13 CHMP3 RPN1 GAB2 TOMM20 SLC22A8 CLCNKB COX4I1 DNTT SLC6A1 USH2A C9 TRHR GPER1 CCL3 SLC11A1 F2R
CLDN5 HLA-DPB1 PAX5 SLC29A1 LRIG1 SH3TC2 FXN AMFR SNX2 NPHS1 ABCC2 CNTN2 CDR1 EDA NTS NCR1 RANGAP1 CMTM5 PYGM RTN4R HMOX1 VIP SCNN1A HJV PYGL
PLXNB1 ALK GJB2 PTPRF AQP7 DSG3 NUP88 GSK3B PRDX5 SEMA6A CD8B CFH KCNA1 THBD PYGB HIP1R MUC16 MAL THBS1 VKORC1 SNTA1 FCGR3A ATP2A1 EMD NEDD4
ARHGEF1 TMC2 PLCG2 DSP PREB PKM DSG1 CALCR CFLAR STX6 ESAM F11R CD68 ARHGAP45 UQCRC2 RHAG OXTR PGRMC1 MARCHF1 DPEP1 CXADR TRPC1 NPC2 SGCE SLC7A11
PLD2 CTSB DRD2 NME2 LGALS4 ADM IL1A NPS ADRA1B MICB PRL HBA2 UCP3 LRP5 KCNA5 TACR1 MPO CDH13 P4HB AGTR1 CD1C VCP MAOB TCF3 CD74
DCT CLPTM1L NEO1 PLG UPK1B LRRTM2 CD6 GRM1 CHRNB2 KLRC2 NFASC RANBP1 C1S TRPC3 GPR152 IFNAR1 PTHLH GDF5 NUMB LEPR PRSS8 AFDN SLC1A5 ADSL HBA1
ACVR1B COPE DHFR ACE2 RFXANK CX3CL1 CRK ACVRL1 RNASEH2A IFITM5 ROS1 FLNA NRAS PTPRB CLCN2 ACKR5 PTPRJ NPR3 GPAA1 SPG7 VPS36 TH TLR1 NXF1 UPK3A
NDUFB11 IL5 COX5A CSF2RA IGF2 MMP25 TNFRSF13B ADCY6 MRAP LILRP1 LAPTM4B XIAP NOXO1 GOT2 PTPA FPR1 NUP93 DHDH CD24 RACK1 TRPV5 SERPINE2 FXYD4 APOA1 KCNE5
OGT LPAR2 VPREB1 SPTB ATRN TLR7 HGS CSN3 TRAF3 LGALS1 SPAM1 RASA1 LAMP2 CELSR3 ITM2B TREM1 RGS16 SCNN1G SLC15A1 AIF1 CBLIF WFS1 LTF BCL2L11 SCAP
LILRA6 SLC19A1 SNAPIN NPTN NTSR1 WAS SLC51A EDNRB BCAP31 TJP2 TRH MUC13 HCK MFN2 SNTB1 FDXR CXCL10 SLC12A1 HNF4A CCKBR SEMA3A MCF2 NFAT5 SLC34A2 RAPSN
PFKM SLCO1C1 ITK PDC CHRM3 GSTM1 CHMP2B KREMEN1 TACR2 RHCG SMAD3 MIP CRB1 TG VPS25 OCSTAMP GNAS NT5C2 JAG2 CSF1 NRP2 SLC4A3 CHRM2 SRPRA ITPR1
SLC37A1 PKLR NUP155 NEDD4L COL13A1 RHD ADORA1 PAK1 POLG FZD2 ABCC6 NOXA1 VTI1B LPAR3 ELANE PTPN6 DPP6 CDR2 SMAD7 THPO ICAM2 CASP2 WNT3A BCS1L RIC8A
IL15 CPLX1 STEAP1 RHOQ S1PR1 SMAD9 PPAT KLB LINGO1 AQP8 ADAM8 ADAM15 GJC1 CD200 ABCC4 GMPR2 PMEL LGI1 PLP1 STX5 IDE RIPK1 SMAD6 NDUFAF1 FRS2
CLN3 APLP1 AMPD3 PI3 LILRB1 NPPC MC1R CREB3L3 SEC63 FOLR2 ILK SLC24A1 DPAGT1 ADGRE2 VPS26A GMPS SLC6A19 RHCE CTNNA1 IMPA1 CLN8 MC2R GGA1 TFR2 LRRTM3
CLDN3 PCDH11Y PALS1 KCNQ2 SEC62 TIMP2 CD1B ANK3 CASR ANO3 LIFR HEY1 HES5 PROS1 RHBG ALCAM ARHGEF12 FYB1 ACVR2B PTAFR PIGT KIR2DS4 SLC36A1 SFTPC STXBP3
CCR1 LTA GAST PCDH11X RGS1 ITPR3 RGS19 ABCC9 SRI ATP2A2 MUC2 SEL1L TRPV4 CD70 GRIA2 LYVE1 MAPT TNFRSF10B KCNJ4 CXCR1 PLXNA2 DTNB CNTNAP2 AXL SPN
AHCTF1 SLC40A1 GNLY RGS14 PYCARD NCF1 SLC51B CBS CNMD RAMP3 ETFDH CHMP5 KCNE4 AOC3 RYK BMP1 PTPRM MSX1 TMED10 CARS1 CHMP2A CLTRN PAX2 DDOST PGAP2
SLCO4A1 ROBO1 TYR GRP GLI1 NFKBIA AAAS SLC26A5 RGS5 CXCR2 TMPRSS11E SPPL2A HTT FOLR1 MB ANK2 SLC5A1 STX7 TRPA1 GABBR1 INSIG1 TRPV6 ATP7B GAK PPIG
CTTN BIRC5 LGALS3BP ERLIN2 PLVAP CRY1 PTPRS SLC25A17 RAPGEF1 EPHB4 ASIC2 CADM1 PTPRN GPR176 NTN1 FCGRT EMB ADAM2 CD163 GCNT1 SLC22A6 GNB5 FLRT3 IPO7 HEPH
SLCO1B1 NRCAM SLCO2A1 ACAD9 HSP90B1 PAM GP6 FGF19 LRPAP1 TREX2 AFG3L2 PTK2 NCF2 FPR2 PHEX CR2 KCNA4 COQ9 ID3 POPDC1 CRHR1 ENGASE STAT6 CSF3R ANGPT1
LTB4R TENM1 BEST2 CAPN3 ANO5 LGR4 SYNJ1 KCNJ5 CD300LF UQCRQ GPHN A4GALT IRF1 NME1-NME2 TM4SF5 ADRA2A TYK2 EBF1 ABCG1 IQGAP1 PKN1 FKTN PDLIM7 CD207 PLCB2
TFF3 RGS8 AP1M1 HCN4 HMBS AMPD1 B4GALNT1 CHRNA2 RAB11A GZMA GP9 SLC9A1 COPB2 DHCR24 BCL10 GFER SH3GL2 PGAP3 MSH6 RGS7 MARVELD2 UGT1A1 SLC6A2 UPK1A CEACAM6
CXCR3 CCL21 APAF1 IRS2 MPZ MAPK1 FGF21 TMPRSS11D FKBP1A PLXNA1 TALDO1 SLC2A5 PGR TNS1 TEK SCO1 OPA1 PLAUR MYO6 GUK1 VPS4B B4GALT6 DPM1 VIPR1 SLC27A1
SLC4A4 PTGIR LGALS7 G6PD CLU GDF9 CASP7 DSG2 SERPINE1 SNX9 ZNRF3 MTHFR NOS2 PRKD1 MYLK SLC31A1 MARCHF7 SLC25A3 ADCY8 CTNND2 COX10 C6 KIR3DL2 CCKAR ANO4
USE1 NDUFA9 SLC16A2 GUSB C3AR1 GHRL DUOXA2 RER1 SAG FZD4 POR ENTPD2 MFGE8 CRP TSPAN7 PSMA7 SDF4 UQCRB NCF1C RAB3A ALPI TRPM8 ACR ANXA6 MMP1
ADRB1 PPIA ABCG4 RUNX2 IL1R1 IDH1 HPX DNM1L ZP3 PRIMA1 GRIN2A SEMA4C KIR2DL1 RTN4 PYY HK2 MUC12 CTNNA3 CLCN5 GDPD5 CXCL1 HSF4 CCR3 GPC1 PMEPA1
MMP7 TRPC6 TMBIM6 VTA1 CREB3L4 CEMIP2 ADAM28 LETM1 PLXNA4 FUT2 ADORA3 PPP1R14A SLC12A3 EPHB2 CDH11 RGS12 ICAM5 GFAP B3GAT1 STX8 TMX1 PACS1 ENPP1 EMP1 TFPI
ENTPD1 PTPRCAP GCNT4 MAP3K20 OSTC ST6GAL1 FCER2 C4A PLOD1 OPRL1 SLN TIMM17A INSIG2 ABCB9 CHRNA1 ABL1 MYOD1 SRP54 ADRA1D TIMM22 CD93 KCNJ10 HCN2 NPY C5
LRRN1 UGCG A1BG UMOD LRRTM1 GLS2 SYNE1 FGF7 DNER LPAR1 GPR162 LMNA SLC5A2 MYOF SPPL2C NPTXR UGT1A9 IRF4 GPNMB BANF1 RYR2 ZP2 SLC16A3 TNFSF13 CTSS
KIR3DL1 DLG1 AREG GIPC1 CYBRD1 SLC35A2 MMD SPPL2B TGFB2 HMGA1 C2 IFNGR1 NUP35 KIRREL1 COLQ BTC SOD1 SLC13A1 WARS1 WNT2 DRD3 TMEFF1 AMPD2 CCL25 TPO
CLEC5A CD200R1 BMP15 FXYD2 GCDH TBXA2R GPC3 ASGR2 ZMPSTE24 IFNB1 F2RL1 WNT1 APEH SOS1 NPLOC4 GLRA1 SERPINC1 VDR SLAMF1 IGLL1 ENG IARS1 RAB1A INSL3 PTK7
KIR2DL2 ASPN CATSPER2 CNIH2 GNGT1 RPN2 SYT2 NMBR TNFRSF12A NR3C1 PSPN RGS6 SGCZ YJU2B CYP2B6 SUCLG1 DSC3 SCD SEH1L MCM8 PDGFRA PIGM MEGF10 UGT1A7 SYPL2
MARCKS PHB2 UBE2H PLB1 UGT1A10 PGF UGT1A4 NUP85 ENPEP UGT1A8 UGT1A5 DNAJC19 TMPRSS9 TIMP1 CLRN1 CRB2 P2RX3 CP CKAP4 SLC28A1 REL SIRT1 EPS15L1 ULBP1 APOB
SLITRK1 CDKN1A SNTB2 NDUFA11 SEC24B SGK1 ADORA2A UQCR10 EPHA2 GLP1R WNT5A TIMM44 GRIA4 ASPH KREMEN2 CCL19 GOT1 PLD1 IL2RG SLC4A2 SLCO2B1 BECN1 SLITRK6 SLC19A2 ASGR1
VANGL2 CLEC1B HCN1 GJB6 CD8A ABCG5 CDH6 NRF1 TLR5 STX11 DDIT3 SIGLEC10 FBP1 NPHS2 CLIC1 FER CCL5 ADGRE3 TNFRSF10A PIK3CG UPK2 CHMP1A IL4R SIGLEC7 ISYNA1
TMC6 SCNN1B ADAM22 CILK1 PTGDR TNFSF11 SHC1 CEACAM8 FCRL1 SERPINA4 CPA2 PC SLC13A2 ANO9 LRIG3 NGB RRAS GCNT2 ZFYVE9 SUN1 GRM5 NTRK1 TAMALIN DDR1 UNC13B
TENM4 BEST4 ARVCF CRYGD AR AXIN1 ANXA4 PLXDC1 MGP LPA TOMM7 SLC16A7 CAVIN2 NDUFA2 ENPP2 LAPTM5 NUP50 AAK1 IRF6 APC RGS9BP WASHC1 KEL XPNPEP1 HSPA5
GPHRB GPHRA ADCYAP1 UBE2S CD1E LEMD3 NDUFAF2 EPHA1 MIF SLC1A3 UNC5A TRPM5 FCER1A CPA1 PCSK7 AQP9 SIRT3 STX16 SLC12A7 ITGA1 NME4 ATP6AP2 MUC3A FLNC PTPRK
MSX2 AQP10 SPPL3 COX5B SUMF2 HLA-DQB3 ARHGAP1 PDCL CYTH1 PKD1P6 TNFSF4 PLSCR1 NDUFA12 NPR2 NRXN1 PSMC6 HEY2 KCNV1 DMRTA1 EGR1 PCNA OMG OSBP SMPD2 GCGR
KCNN3 GRIN2B SLC28A2 KCNB1 SNX27 TRPM7 NRG4 TIMM50 GHRH NDUFB6 CLN6 PIGP GLDN CAST NUP160 NUBPL GNAI2 SLC26A9 EHD1 GGT2P KLK7 UGT1A3 SLC1A2 KCNQ3 WASH7P
MSMB PIGL SLC34A3 TJP3 NXT1 CHCHD4 SLC13A3 ADRA1A MFN1 STEAP4 SIGLEC8 NRTN TNFSF8 TOLLIP SLC47A1 PRDX6 STEAP3 SREBF2 WASH6P COL18A1 SNX3 MAL2 MAN1B1 KSR1 PTPRH
MDGA1 DKK1 SNF8 NT5C SLC39A4 UNC5B C8B HADHA JPH1 HTRA2 MUC17 SH2D3A CDK2 C7 FCRL3 TGFB3 ARG1 IRF3 SLC29A2 COXFA4 XPNPEP2 CGN PLPP3 C1QBP MNX1
GLS PTN CD84 MAVS AICDA STC1 SEMA6B RXFP2 ABCA9 DCSTAMP FSCN1 PCSK6 TAT UBE2G1 CSPG4 MARK2 MALT1 PLXND1 DGKQ HRH2 MGAT3 VLDLR PEAR1 CD2AP RFTN1
ANXA1 NPEPPS ADGRE1 DUOXA1 FGR NQO1 ADGRL1 TMTC1 NLE1 ICMT XPNPEP3 TBK1 LRIG2 ART3 MST1 MUC5B STOML2 CPLX2 IRAK4 PKD2L1 GGCX TRPC5 TGM2 ST6GALNAC3 NLGN1
NRG2 NPTX2 GLUL STXBP2 PDSS2 CPD ZBTB7B CKLF SLC5A5 ARHGDIA VEGFC GJA4 ATP2B1 SLC7A9 TPSG1 SEMA5A NHERF4 TLR6 PSCA TPM1 PANX1 CSPG5 PIGH PTPRU ISCU
NEU3 ENPP3 GAP43 NDUFA6 PIGN CCL13 DNAJC14 BSCL2 GZMK UBL4A STX18 SNX5 STING1 ACOT7 ESR2 LTK EHD2 SLC25A1 FGD1 MARCHF8 TNFRSF18 PLCB1 CSMD3 PTPRG PROS2P
CTU2 CLEC4M TRPC4 EFNA5 GSN UBE2G2 NME3 LAX1 NR3C2 TNMD HRH1 ADGRB2 PTGDS KRT38 PKP4 MERTK PDSS1 DGCR2 SREBF1 NDUFAB1 NLGN2 ARHGEF25 CFB TFAP2A FRRS1
SOCS3 MMP17 GPR34 MTM1 CRH SLC4A5 OCRL BGLAP SCN2A TKFC DCLK3 ENDOG STAT5A KIDINS220 SKAP1 SLC16A4 OR10A4 PLLP TMPRSS13 TOB1 RNF43 DCC CAMK2G KLRC4 BDKRB2
TPT1 SLC16A8 BCAM MCOLN1 MAP2 RAB5A NDUFAF4 UQCRC1 ANKH PTPRO PVR RIGI STK4 PCK1 TNFRSF11B SERPINH1 CNOT2 CERT1 GPSM1 LY9 COL7A1 TMPRSS5 PPT1 FCHO1 BMP5
AP2S1 VEZT RHBDL1 SPARC SNX6 GRIP1 NDUFA10 PRRT2 DGKA DHCR7 RGS11 GRM2 HLA-DRB4 PARD6A SACS TACR3 GPR148 CLEC4A ADAM23 ATF4 GJB3 GRK1 CNTF ATP2B2 SLC18A2
IL13 CSN2 ADAM19 CDK6 COQ6 DPEP3 APPL1 GALR1 ITGA7 ITPA EDN3 NES TNK2 TIE1 DPEP2 BPHL HLA-DQA1 ALYREF SOX9 MDK PRKD3 MGAT1 GAL COPA MCAM
SEC11A CDK4 PODXL IL1RAP FUT4 FAP RIC3 TRPV3 SLC9A6 MC3R CLCN1 PIK3CB RDH11 NIPA1 SLC12A6 MYC ABCA4 CCL4 PTK2B ABCB6 MAML1 FDFT1 NTM BAMBI SLC67A1
GET1 PPARGC1A NCLN HTR1A EPHB3 DRD4 MTR AKR1B1 MMEL1 SLC16A1 FOXN1 IGHV5-51 GAS6 FOXM1 NRG3 SEMA6D NUP50P1 GPR39 PTH1R CD28 KAT5 ID2 HDAC9 TRIP10 PAM16
F7 CACNA1G HSD11B1 GP5 CD320 MCHR1 STRA6 EPO RALA CCR6 PKHD1 MRPS7 PTGS1 PRSS36 PGAP1 MMUT ATP6V0A1 IDO1 TLR8 RBMS2 PRRC2A HLA-F HCG4P11 BSND VPS26B
TM4SF1 PTPRR CHST8 MAEA CSMD1 SNRNP40 TMEM127 CD300E GGA2 KDELR1 PCLAF RXFP1 AMHR2 C5AR2 LRRK2 POMGNT1 CTSC AQP6 PTCRA SHMT1 SYNRG CLPTM1 PPBP GDF2 SLC1A1
ARTN PLXNC1 RBSN LGALS9 RAB27A FLRT2 COQ3 HADH TGFA MEGF11 EPB41L2 SMURF1 DDR2 CPE GRPR CLDN16 DGUOK CAMK2B TIMP3 UCN CD99 GJC3 MARCHF6 ENTPD8 NDUFS6
RYR3 CHPF TM9SF3 SERPINB1 KIRREL3 RAP1A COL25A1 DDX19B TXN2 PCK2 PRDM1 NECAP1 THUMPD1 MS4A1 TNFRSF25 ATP6AP1 CTSL HTR2C GPD2 BCL6 UNC93B1 SLC20A1 SCP2 ABCG8 RPIA
CABIN1 TBX1 SLC26A7 SLC25A16 TAB1 GNGT2 TK1 DLL3 IFNG GGA3 COX17 MAP4 CNGA3 HSPA9 AQP11 CREB3L2 STAT5B RBMS1 STX17 INA PEX19 RAET1G LDLRAP1 AATF MX1
MS4A3 IHH VAMP1 RPS6KB1 CXCR5 NDUFAF6 INPP5D RPSA GRINA ATG5 ADAM11 GFM1 BMP3 UBE2K LAPTM4A CCN2 KCNK3 CD160 ITM2C ACSL1 CLDN11 CDH23 TRMU GSTM2 SLCO1B3
TYMS CRKL FZD5 ERAP1 LEF1 FZD6 PLAT CASK MFRP CD164 TEAD2 RELN PARL LTBR CYP2E1 CLTB PNLIP PIK3CD HERC1 FASN CLN5 GLIS2 TIMD4 LST1 PNPLA6
FGF4 BIRC2 ADO RIPK4 PGLS GART ABCA6 SLC37A4 DDX47 TPTE2 PRP4K NUP205 SNX4 ANO10 MMP3 BET1 IL17RA SLC35A1 KCP SFTPB EREG ALLC FXYD5 KCNC4 AMIGO2
SLC4A11 IRAK1 GZMM ABCC10 TICAM2 FCGR3B FKRP GPR61 TOMM5 TMEM98 SORBS1 AKAP17A MOGS NFATC1 GAD2 SLC19A3 NPPB CFI ATP5F1E TMPRSS7 FZD8 AFTPH TLK1 PICK1 FABP6
CD180 TPTE VPS37C ZXDC AIRE KLHL27 DNAJB1 HLA-DRB5 TNPO3 CFD ABCA7 TAS2R1 PIGV GDAP1 NF1 IRAK3 RABEP1 ACAN LRRC8A DOLK PPA1 ATP2C1 NDUFAF5 PIEZO2 AIG1
ANO8 SNAP25 KIF5B HMGB1 S100A9 APMAP MAP4K5 B3GAT2 DCTN1 SLC60A2 MBL2 CLMP ODC1 ATL1 HSD3B1 LILRB2 ABCB11 KLK3 PROM2 SIL1 CAMP SCN10A MPIG6B POLL PFN1
CATSPER4 FCN3 PDE5A SSTR2 RGMA MFHAS1 MMP10 GAS1 GPM6A RPA3 GPANK1 SNTG1 RAB32 UNK ABCA8 RB1 CIB1 EPHB1 ACTN4 KIR2DL3 UTS2R NTF4 NDUFA7 KLRG1 PTGIS
SOCS2 EMP3 TUBA1A ICAM4 SIGLEC14 AMN TM9SF1 PRSS27 PLXNB3 PITPNM2 KLRF1 BTNL2 MDGA2 DNAJC1 OSGEP MMP13 SLC2A10 CWH43 CARD11 POFUT1 SLC46A2 CGA CSMD2 PFN2 SGMS1
GALR3 LGI4 DAD1 SEMA7A MSTN BRAP GCC2 STAM TMEM70 DYRK1A ANTXR1 PDIA3 LOX SOCS1 FITM2 PNOC KMT2A SLC10A1 IBSP MDM2 SH2D1A ZP4 NID1 STON2 TMEM144
HTR1B MYADM HRH3 HLA-DQA2 CTNNA2 BTLA IAPP RHBDD1 COLEC12 CFHR1 STAB1 SET CDH4 RAET1E SLC33A1 OPALIN S100A10 ADGRB1 NDC1 BNIP1 IGBP1 SPINT2 SIM1 HGSNAT FECH
EIF2S1 DLD BLK RCAN1 PLAA ARHGAP35 PIK3C3 TRPM1 NDUFAF3 ASB14 PHF12 FCRLA TSKU PPY COA8 TIMM10 NCCRP1 LATS1 XDH CELSR1 COX11 RSPO1 GPR3 PAK2 GJA8
TRAF2 GANAB EFS YES1 CATSPER3 PKD2L2 MYO5B ECSIT MYOG F10 CLPP TMC8 PIK3CA DSC2 DACT1 ZP1 MCTP2 DVL1 MRS2 ADRB3 PTPN13 CABP7 ROBO4 TLR10 LDHA
RUNX3 PTGFR PLA2G4A COX15 SCN1B OSM LMTK2 PPRC1 LTB IVL ATN1 HTR3B SHISA9 SPTA1 KCNK9 EPGN PCDH12 FXYD7 ABCA2 CYB5R3 MASP1 MPV17 WLS CACNA1B PGK1
HTRA1 GYG1 RASD1 SP1 ECE1 TAFAZZIN DENND1A GNB1 CD3E INSRR TMX3 NDUFAF7 SLC18A3 CCR8 PRAF2 CAMKMT CD226 GPR37 IL18BP GNRH2 MT-ATP8 SLC22A2 TTN SLC22A13 ARFGAP2
VDAC2 RASGRP1 CTDNEP1 SELENOK DGAT1 CNTN1 CHMP4C PDXP TRPM4 LY6E FAF1 KCNK1 SUMO1 RGS20 FITM1 PIGB OTOF IPO13 CLTA VPS39 NR1H4 ADGRG1 BDKRB1 DMBT1 NUP37
CWC15 CLEC6A AP1G1 CLEC2D SLC5A6 HDX NT5C1A PATJ SLMAP PTGER4 SDHAF1 RGS10 CD300A SYT3 IGSF9 GNG2 TRPM6 NETO2 STAC SYN1 HVCN1 RNF139 TMED2 MTTP MPZL1
VPS37A NEXN GOLGA4 STX1B FAT1 OR8B8 OTOP3 OTOP2 B3GALNT1 OR10A5 OR5P2 OR8D1 OR8D2 BST1 SIT1 CYCS TYMP DPP10 CAPNS1 FGF20 CASP6 SLC2A6 TNFSF12 BNIP3L UGT1A6
ZAN PINK1 SEZ6L2 NOC2L S1PR2 DVL2 CRNN GATA3 PDE4A DGAT2 CLCN6 CFHR2 DCN LGR5 GALR2 CD300C ATM SLC29A3 GNRHR2 UPF2 RAB13 CRB3 SEMA6C STAMBP SCFD1
FUT3 DHRS2 CTF1 MFF GJA3 STAR MAOA LPL GLRX2 ATP2B3 LRRC19 FLNB PLIN2 FFAR1 MPV17L GDAP1L1 LUM NCF4 SEMA4A COX4I2 CYP1A1 STAB2 FMN1 NELFCD PFN4
NFU1 MELTF COQ8A FGFRL1 RABAC1 PTGES SEMA3E SVIL SLC22A20P WT1 EPB41L1 LALBA FUT7 TERT LAYN FNDC1 PAF1 SPAG9 PACSIN2 SIGMAR1 SEPTIN5 ALOX5 FCAMR RGS18 APBA1
CADM4 ALDH2 STEAP2 PRX RELA MARVELD3 MADD CERS5 PIGZ MCOLN3 PACS2 ITSN1 AKAP1 PPARA SLC26A1 NCR3 TOM1 SPIB PRSS1 MTCH2 LPP RHOD CAPN2 CCL20 AK1
NECTIN2 RIC8B VAMP4 ANO7 CDKN1B ANGPT2 CHODL NCK1 PKP1 SCN1A FDPS TNFRSF19 ADGRL2 KCNC2 UNC13A RGS9 KCNK10 ST8SIA1 PLXNB2 LRRTM4 PLCB3 GPRC5A F9 FKBP8 RND1
SP7 ROMO1 TACC3 MOSPD3 SPHK1 P4HTM HAS2 ULBP2 APBB1IP ADAM7 ELP1 FRZB STYK1 GHRHR ADGRB3 CADM3 DOCK5 IL18 PERP SLC30A1 SSTR1 CXCL2 TNPO1 EFNB3 DOCK2
SLC2A14 CRYAB SLC45A2 SERPINA5 TOP1 RAF1 PEX14 ACP2 LRFN3 CMTM3 IYD LRP10 TAS1R1 NECTIN3 MYO1A SEMA4G SPAST VAV3 CHST11 FCHO2 AGT PDYN NETO1 CHRM1 GRAP2
ENPP6 LDB3 LRP8 PLS1 TNFSF9 NF2 SUOX SPCS3 SGSM3 AGPS DST CACNA1A SYT6 SPTLC2 FGF6 FUT1 SLC39A6 CLDN6 TRAM1 PTGFRN VAV2 OMA1 JAM3 UTS2 TMEM204
GJA5 GOLM1 CREB3 GNAZ CKM COMT MXD3 FCAR BLM NOD2 FBXO17 CTSK ALG10 GOLGA5 NOS1 TNFRSF17 MON1A TMEM47 ITGAD PRODH ZDHHC8 BRS3 SLAMF6 NAV1 MYB
ART4 LRRC32 CSNK2A1 RPE65 TIRAP ATP5F1B ZXDA TBC1D5 TPBG GNAT3 ACVR1C CDIPT KPNA2 PTPRT BOK TXK CBLN2 VN1R1 DOK1 CALY SYNE3 NDUFA8 TPD52 DLG4 ROCK1
GPR55 TNFRSF11A SYNGR2 ORAI3 SELENOS PHF20 TTC19 VIL1 CD300LD PCSK9 WNT11 OPCML FRY SLC29A4 ALG14 OR2AG1 NR0B2 MAN1A1 NMB SRSF1 LRRC4C FH ERG LAIR1 THOP1
ADIPOR1 CHCHD3 MED4 FIBCD1 EEF2 WASL PRRG2 SEMA3F CDC42SE1 MMP16 TPI1 CDH17 PIK3C2A AP1G2 SCGB1A1 RGS17 AGRP RRAS2 CALB1 ETS1 RNASE3 MARCHF9 ERP29 TAP2 NKX6-2
OLR1 IL17A ERN2 GAA CTRL AMER1 CRHR2 CDKN1C DPM3 FAF2 ST3GAL1 TRAPPC10 SLC23A1 RAET1L CLDN9 FIG4 GGH KLF10 CCND2 RAB3D CMA1 AGPAT2 STK11 EXOC3 GALNT12
HCCS BAK1 UNC80 TSPAN33 CCDC88A SIDT1 UBE2J1 SLC27A4 EFNA2 BHLHE22 CD200R1L PLPP5 LRIT3 RTN1 NPAS4 CLMN FZD9 GPRC5B SLC26A8 GPSM3 PPAN IGHV4-39 RPS6 FERMT2 AZGP1
KTN1 DOCK1 HNRNPC VANGL1 GRIK1 ATP6V1A SLC25A18 ULBP3 PLA2G2A TCF12 NUP54 AP1B1 LRP1B DBN1 PRSS3 RHOU GCC1 LRFN4 AMH SERINC5 IZUMO1 FAAH CMTM2 CNTFR FAIM2
ATP5F1A SIRPB1 MCFD2 LRP4 RAB40AL LCN2 CLPS GOLIM4 GAPT FCF1 TREM2 WDR11 FCN2 GIP GGT6 GMPR UNC5D DNAJC15 CYP3A4 SLC13A4 MYH6 CNGB3 RARS2 NBL1 AMIGO1
KCNK4 CDH8 ASAH2 HYAL2 EPHA4 SLC5A11 MAP2K1 CD300LB SRF FAM168A DISP1 SLC10A7 GUCA1B YIPF5 FLRT1 FBXW7 RUNX1T1 ABCD1 KCNK18 PF4 TMC3 DDX21 GLI2 CYP2C9 PLK4
SLC6A20 PITPNM1 ZBTB16 CNTN3 SRRM2 SLC22A9 ACTN2 TFIP11 MVP GATA4 UNC119 CRTAM GET4 DERL3 CXCL11 ALG10B COX6A2 UBQLN1 RGPD1 GPC5 CPT2 TP53INP1 NUCB1 LGR6 TNFRSF14
FGF10 GGT7 NYX PRTN3 CCL22 B3GNT1 RHBDL2 GGT5 GGTLC1 PGLYRP1 RNF128 FLVCR2 GNAL ZNF197 SARS1 IKBKB INSL5 GH1 SNX17 IL11 SLC37A3 SLC2A9 CAPN7 ABCD3 LIM2
ATRNL1 NTRK2 PPP2R5C PRKG1 IL10RA KCNK2 GPI SLC26A11 TSLP ADM2 CPM CDK1 HEYL FGF8 PARK7 CYP2D6 ZNF354B SPRY1 NTNG2 PIEZO1 FPR3 TMEM132E SLC2A13 TRPV2 KCNAB2
SLC17A3 TTR CAVIN3 TMEM114 DSG4 S100G UQCRH LMBR1L SPART LOXL1 MOSPD1 TNFRSF10C ATR LILRA5 PLEKHM3 PCDH8 PNPLA2 S100A4 SCYL2 ACTN1 GRIN3A SORCS3 WNT2B LPCAT3 CISH
STIM2 TGM1 AFP VASP PER2 MYBPC1 PEX3 ANKRA2 POMT1 EN1 SQSTM1 SERPING1 SLC17A5 XPOT SDHAF2 PIGC PAH SYNJ2BP CYP2J2 BOLA3 BCAP29 KLK11 MRPL49 SEMA5B SYT7
TMX4 GCK RGR PREPL SHB TSPAN3 JTB VMP1 ORMDL3 GNAT2 SELENOI RICTOR ARHGAP18 CEACAM3 SLC22A10 GC ATF3 SLC16A10 CCL8 RAP1B KCNH5 PLPP1 FDX1 ABCB5 COX7A1
ARF4 JMJD6 PIKFYVE LTC4S SPCS1 NPB FOXO1 VPS37B CPB1 PACSIN3 NUMBL ACRV1 FLT4 GABARAP TGFBI PGAM5 CTH NRM TST ITM2A GABPB1 NDUFV3 ASL SP6 IRF7
CD248 GALC TAS1R3 CHAT MPP3 LIN7A EVPL SGTA GDA NUP188 PER1 PTGDR2 PLCD1 ILDR2 SNX31 ATP13A1 SSTR4 CCNB1 IL31RA NDUFB9 P2RY6 SHC3 ST3GAL5 KPNA1 MLANA
LGALS13 KCNK5 HMGA2 TMEM100 MTDH SERINC1 BORA KISS1R ROCK1P1 PTOV1 AHNAK ATP5PF PAPSS1 ATP8A2 NBPF10 LNPEP ADAMDEC1 ETFB SERPINA1 SV2A AHCY CFL1 LIME1 CYP1A2 AVPR1A
EIF4EBP1 SCGB2A1 CYP27B1 ETFA CYP2D7 DBH GLUD1 TXNDC9 GPR135 ATG7 KCNQ5 S100A8 PGAM1 SORCS2 H4C3 H4C2 H4C1 H4C5 H4C4 H4C12 H4C11 H4C9 H4C8 H4C15 H4C14
H4C6 H4C13 ANG H4C16 MS4A5 YY1 FZD10 SLC9A2 SERINC2 FFAR2 DNAJB12 LSAMP OCA2 ADAM33 SLC22A12 GNA12 CCL17 TRPM3 CLCNKA ENO1 BAG6 SLC6A5 HEG1 CERS2 CMTM1
SOAT1 SLC2A7 NEGR1 ERMAP NDUFB3 GPR139 MTO1 KHDRBS1 SYT5 SLC12A5 CEACAM4 ADGRD1 HAVCR1 DNASE1 CALN1 LMAN2 MYO1B TRIM72 BAD ADIPOR2 TMEM132D TM9SF2 ZFYVE16 GUCY2D TOM1L1
SERPINB6 SSX2IP MAPK9 TMEM67 IRAK2 SIRT2 CORT GANC SLC25A27 PPM1B STRBP KRTCAP2 DYTN ST8SIA4 SFXN1 KPNA3 SNTG2 GOSR2 PLIN1 NDUFS5 FAM20C CASD1 SNPH GLA INF2
CYLD RAB35 GRIK2 SP3 TMEM9 CDC50CP NPBWR2 MMP8 SLC4A10 REEP5 SP8 IFNA2 C8A TCN2 AURKA PLIN3 CRLF2 NUP210 CDH10 PRSS53 CELSR2 MCOLN2 KRT36 KRT37 UGT2B17
A2M SUPT20H ARHGAP25 ARHGAP23 NAV2 ARHGAP22 KCNU1 PIGK KCNT1 ARHGAP26 ARHGAP20 ARHGAP12 ARHGAP19 ARHGAP6 ARHGAP9 ARF5 CDK20 CHN1 CORO7 SRGAP1 SRGAP3 ARHGAP5 SLC9C1 ARHGAP24 GMIP
CLP1 PIP5K1C TEX2 LAMA4 TMUB1 EIF5A CATSPERB CATSPERG ARHGAP27 ST8SIA5 PDCD6IP MIDN TAPBPL ARHGAP15 DNAJB9 AURKAIP1 ARHGAP17 IGLV1-50 COX20 DNAJC12 PDZD8 PHYH PBX2 NPNT STAC3
MIR210 ARHGAP4 STARD8 ARL6IP1 ORM2 HAL PKP2 PIK3R1 ARHGAP21 RASD2 UTY AKAP10 PIK3R2 ESYT2 ITGA11 GNA13 TUSC3 MAFG NMD3 CST3 ARHGAP10 PIP4K2A PRB3 REEP1 EIF4G2
LCMT1 DHX36 CHN2 PLEKHG2 COA5 CYC1 GNG5 AP1AR HOXA10 LYRM7 TIMM9 PDCL3 ATPAF2 SLC9B2 SLC2A8 NPDC1 GNB4 KIF13A SEC24C RGCC GNAT1 DNAJB14 OPRD1 S1PR4 SLC2A12
GAB3 IL13RA1 RAB25 TOX4 ITGAX AP1S1 TXNDC17 PEX16 SNRPA1 SMAD1 H6PD THBS2 RAPGEF3 NALF2 TBCE CHRNE AGAP1 FRMPD1 ZMYND11 CYTH2 REXO1L1P CCL1 SEC24D HPCA DPYSL5
